Relations of Homo sapiens PRR3 in curated interaction databases, through Pathway Commons

PRR3 interacts with ABCC2 (BioGRID) [PMID 22939629]; ADARB1 (BioGRID) [PMID 33961781]; APOBEC3B (BioGRID) [PMID 33961781]; APOBEC3C (IntAct/BioGRID) [PMID 32296183, 34133714]; APOBEC3F (BioGRID) [PMID 33961781]; ASF1A (IntAct/BioGRID) [PMID 25416956, 32296183]; BBX (BioGRID) [PMID 33961781]; BCL2L2-PABPN1 (BioGRID) [PMID 32296183]; BMS1 (BioGRID) [PMID 33961781]; BRPF3 (BioGRID) [PMID 31753913]; CCDC57 (IntAct/BioGRID) [PMID 25416956]; CCDC86 (BioGRID) [PMID 33961781]; CDKN2AIP (BioGRID) [PMID 33961781]; CENPJ (IntAct/BioGRID) [PMID 26496610]; CHERP (BioGRID) [PMID 33961781]; CLK2 (BioGRID) [PMID 33961781]; CLP1 (IntAct/BioGRID) [PMID 32296183]; CLTCL1 (BioGRID) [PMID 33961781]; CMSS1 (BioGRID) [PMID 33961781]; CRKL (IntAct/BioGRID) [PMID 26496610]; CYSRT1 (BioGRID) [PMID 22939629]; DAP3 (BioGRID) [PMID 33961781]; DAXX (BioGRID) [PMID 33961781]; DDX21 (BioGRID) [PMID 33961781]; DDX28 (BioGRID) [PMID 33961781].
PRR3 interacts with DDX56 (BioGRID) [PMID 33961781]; DHX30 (BioGRID) [PMID 33961781]; DHX36 (BioGRID) [PMID 33961781]; DHX37 (BioGRID) [PMID 33961781]; DHX57 (BioGRID) [PMID 33961781]; DKC1 (BioGRID) [PMID 33961781]; DMRTB1 (BioGRID) [PMID 34133714]; DUSP11 (BioGRID) [PMID 33961781]; E2F1 (BIND) [PMID 12808131]; E2F4 (BioGRID) [PMID 35253629]; ELAVL1 (BioGRID) [PMID 19322201]; ELAVL2 (BioGRID) [PMID 33961781]; EPDR1 (BioGRID) [PMID 33961781]; ERAL1 (BioGRID) [PMID 33961781]; EXOSC8 (BioGRID) [PMID 34133714]; FAM120A (BioGRID) [PMID 33961781]; FANCI (IntAct/BioGRID) [PMID 26496610]; FARS2 (BioGRID) [PMID 33961781]; FASTKD2 (BioGRID) [PMID 33961781]; FBH1 (IntAct/BioGRID) [PMID 26496610]; FGF13 (BioGRID) [PMID 33961781]; FGF8 (IntAct/BioGRID) [PMID 28514442, 33961781]; FKBP1A (IntAct) [PMID 32814053]; FYTTD1 (BioGRID) [PMID 33961781]; GADD45GIP1 (BioGRID) [PMID 33961781].
PRR3 interacts with GRAMD4 (BioGRID) [PMID 34841685]; HELZ2 (BioGRID) [PMID 33961781]; HERC5 (BioGRID) [PMID 33961781]; HNF4A (BIND) [PMID 14988562]; HNRNPA0 (BioGRID) [PMID 34133714]; HNRNPC (BioGRID) [PMID 33961781]; HNRNPCL1 (BioGRID) [PMID 33961781]; HNRNPK (IntAct/BioGRID) [PMID 25416956, 29892012, 32296183, 33961781, 34133714]; HNRNPL (BioGRID) [PMID 33961781]; HNRNPR (BioGRID) [PMID 22939629, 33961781]; HNRNPU (IntAct/BioGRID) [PMID 26496610]; HNRNPUL2 (BioGRID) [PMID 33961781]; HP1BP3 (BioGRID) [PMID 33961781]; HSPA2 (IntAct) [PMID 32814053]; IGF2BP2 (BioGRID) [PMID 33961781]; IGF2BP3 (BioGRID) [PMID 33961781]; ILF3 (BioGRID) [PMID 33961781]; KHDRBS2 (IntAct/BioGRID) [PMID 25416956, 32296183]; KHDRBS3 (IntAct/BioGRID) [PMID 32296183]; KIF11 (IntAct/BioGRID) [PMID 26496610]; KLF1 (IntAct/BioGRID) [PMID 32296183]; KRI1 (BioGRID) [PMID 33961781]; KRR1 (BioGRID) [PMID 33961781]; KRT31 (BioGRID) [PMID 34133714]; KRTAP6-2 (IntAct/BioGRID) [PMID 32296183].
PRR3 interacts with KRTAP6-3 (BioGRID) [PMID 32296183]; LAMTOR3 (BioGRID) [PMID 22939629]; LARP1 (BioGRID) [PMID 33961781]; LARP1B (BioGRID) [PMID 33961781]; LARP4 (BioGRID) [PMID 33961781]; LIN28A (BioGRID) [PMID 33961781]; LRWD1 (IntAct/BioGRID) [PMID 26496610]; MALSU1 (BioGRID) [PMID 33961781]; MAPK8 (IntAct/BioGRID) [PMID 26496610]; MATR3 (IntAct/BioGRID) [PMID 26496610]; MAX (BIND) [PMID 12808131]; MCAT (BioGRID) [PMID 33961781]; METTL17 (BioGRID) [PMID 33961781]; MGME1 (BioGRID) [PMID 33961781]; MKRN1 (BioGRID) [PMID 33961781]; MKRN2 (BioGRID) [PMID 33961781]; MOV10 (BioGRID) [PMID 33961781]; MRPL1 (BioGRID) [PMID 33961781]; MRPL13 (BioGRID) [PMID 33961781]; MRPL15 (BioGRID) [PMID 33961781]; MRPL16 (BioGRID) [PMID 33961781]; MRPL17 (BioGRID) [PMID 33961781]; MRPL20 (BioGRID) [PMID 33961781]; MRPL22 (BioGRID) [PMID 33961781]; MRPL24 (BioGRID) [PMID 33961781].
PRR3 interacts with MRPL27 (BioGRID) [PMID 33961781]; MRPL28 (BioGRID) [PMID 33961781]; MRPL3 (BioGRID) [PMID 33961781]; MRPL32 (BioGRID) [PMID 33961781]; MRPL35 (BioGRID) [PMID 33961781]; MRPL39 (BioGRID) [PMID 33961781]; MRPL4 (BioGRID) [PMID 33961781]; MRPL42 (BioGRID) [PMID 33961781]; MRPL44 (BioGRID) [PMID 33961781]; MRPL45 (BioGRID) [PMID 33961781]; MRPL47 (BioGRID) [PMID 33961781]; MRPL50 (BioGRID) [PMID 33961781]; MRPL51 (BioGRID) [PMID 33961781]; MRPL52 (BioGRID) [PMID 33961781]; MRPL57 (BioGRID) [PMID 33961781]; MRPL9 (BioGRID) [PMID 33961781]; MRPS10 (BioGRID) [PMID 33961781]; MRPS11 (BioGRID) [PMID 33961781]; MRPS14 (BioGRID) [PMID 33961781]; MRPS15 (BioGRID) [PMID 33961781]; MRPS16 (BioGRID) [PMID 33961781]; MRPS18A (BioGRID) [PMID 33961781]; MRPS18B (BioGRID) [PMID 33961781]; MRPS18C (BioGRID) [PMID 33961781]; MRPS2 (BioGRID) [PMID 33961781].
PRR3 interacts with MRPS21 (BioGRID) [PMID 33961781]; MRPS25 (BioGRID) [PMID 33961781]; MRPS26 (BioGRID) [PMID 33961781]; MRPS27 (BioGRID) [PMID 33961781]; MRPS28 (BioGRID) [PMID 33961781]; MRPS31 (BioGRID) [PMID 33961781]; MRPS34 (BioGRID) [PMID 33961781]; MRPS35 (BioGRID) [PMID 33961781]; MRPS5 (BioGRID) [PMID 33961781]; MRPS7 (BioGRID) [PMID 33961781]; MRPS9 (BioGRID) [PMID 33961781]; MTERF3 (BioGRID) [PMID 33961781]; MYC (BIND/BioGRID) [PMID 12808131, 35013218]; MYCN (BioGRID) [PMID 35013218]; MYPOP (IntAct/BioGRID) [PMID 32296183]; NGRN (BioGRID) [PMID 33961781]; NIFK (IntAct/BioGRID) [PMID 26186194, 28514442, 33961781]; NKRF (BioGRID) [PMID 33961781]; NOC4L (BioGRID) [PMID 33961781]; NOP53 (IntAct/BioGRID) [PMID 28514442, 33961781]; NOP9 (BioGRID) [PMID 33961781]; NXF1 (IntAct/BioGRID) [PMID 32296183]; PABPC1 (BioGRID) [PMID 33961781]; PABPC4L (BioGRID) [PMID 33961781]; PABPC5 (BioGRID) [PMID 33961781].
PRR3 interacts with PAIP2B (BioGRID) [PMID 33961781]; PARN (BioGRID) [PMID 33961781]; PNPT1 (BioGRID) [PMID 33961781]; PPHLN1 (BioGRID) [PMID 33961781]; PPP2R2D (BioGRID) [PMID 33961781]; PPP3CC (BioGRID) [PMID 33961781]; PPP3R1 (BioGRID) [PMID 33961781]; PRKRA (BioGRID) [PMID 33961781]; PSMA3 (IntAct/BioGRID) [PMID 25416956]; PTBP3 (BioGRID) [PMID 33961781]; PTCD1 (BioGRID) [PMID 33961781]; PTCD3 (BioGRID) [PMID 33961781]; PUM1 (BioGRID) [PMID 33961781]; PURA (BioGRID) [PMID 33961781]; QKI (BioGRID) [PMID 33961781]; RALY (BioGRID) [PMID 33961781]; RAMAC (IntAct/BioGRID) [PMID 32296183]; RBM19 (BioGRID) [PMID 33961781]; RBM3 (IntAct/BioGRID) [PMID 32296183]; RBM45 (BioGRID) [PMID 33961781]; RBM47 (BioGRID) [PMID 33961781]; RBMS1 (BioGRID) [PMID 33961781]; RBMS2 (BioGRID) [PMID 33961781]; RBMX (IntAct/BioGRID) [PMID 25416956, 32296183, 34133714]; RBMXL1 (BioGRID) [PMID 33961781].
PRR3 interacts with RBMY1A1 (IntAct/BioGRID) [PMID 25416956, 32296183]; RBMY1F (IntAct/BioGRID) [PMID 25416956, 31515488, 32296183]; RBMY1J (IntAct/BioGRID) [PMID 25416956, 31515488, 32296183]; RCC1L (BioGRID) [PMID 33961781]; RPL17 (BioGRID) [PMID 33961781]; RPL19 (BioGRID) [PMID 33961781]; RPL26 (BioGRID) [PMID 33961781]; RPL26L1 (BioGRID) [PMID 33961781]; RPL31 (BioGRID) [PMID 33961781]; RPL36AL (BioGRID) [PMID 33961781]; RPS10 (BioGRID) [PMID 33961781]; RPS13 (BioGRID) [PMID 33961781]; RPS15 (BioGRID) [PMID 33961781]; RPS16 (BioGRID) [PMID 33961781]; RPS18 (BioGRID) [PMID 33961781]; RPS2 (IntAct/BioGRID) [PMID 26186194, 28514442, 33961781]; RPS26P11 (BioGRID) [PMID 33961781]; RPS3 (BioGRID) [PMID 33961781]; RPS3A (BioGRID) [PMID 33961781]; RPS5 (BioGRID) [PMID 33961781]; RPS9 (BioGRID) [PMID 33961781]; RPUSD3 (BioGRID) [PMID 33961781]; RPUSD4 (BioGRID) [PMID 33961781]; RRP12 (BioGRID) [PMID 33961781]; RSL1D1 (BioGRID) [PMID 33961781].
PRR3 interacts with SARS1 (IntAct) [PMID 32814053]; SCAF1 (BioGRID) [PMID 33961781]; SF3B2 (BioGRID) [PMID 33961781]; SNRPA (BioGRID) [PMID 34133714]; SRBD1 (BioGRID) [PMID 33961781]; SRRM1 (BioGRID) [PMID 33961781]; SRSF12 (BioGRID) [PMID 33961781]; SRSF3 (BioGRID) [PMID 33961781]; SRSF6 (BioGRID) [PMID 33961781]; SRSF8 (BioGRID) [PMID 33961781]; STAU2 (BioGRID) [PMID 33961781]; STRBP (BioGRID) [PMID 33961781]; SUGP2 (BioGRID) [PMID 33961781]; SUPV3L1 (BioGRID) [PMID 33961781]; SYNCRIP (BioGRID) [PMID 33961781]; TAF1 (BIND) [PMID 12808131]; THAP12 (BioGRID) [PMID 33961781]; THUMPD3 (BioGRID) [PMID 33961781]; TLE5 (IntAct/BioGRID) [PMID 25416956, 32296183]; TOE1 (BioGRID) [PMID 33961781]; TRIM71 (BioGRID) [PMID 33961781]; TRUB2 (BioGRID) [PMID 33961781]; TSEN15 (BioGRID) [PMID 33961781]; TSEN54 (BioGRID) [PMID 33961781]; UPF1 (BioGRID) [PMID 33961781].
PRR3 interacts with UTP23 (BioGRID) [PMID 33961781]; YARS2 (BioGRID) [PMID 33961781]; YBX1 (BioGRID) [PMID 33961781]; YBX2 (BioGRID) [PMID 33961781]; YBX3 (BioGRID) [PMID 33961781]; YTHDC1 (BioGRID) [PMID 33961781]; YTHDC2 (BioGRID) [PMID 33961781]; ZC3H8 (BioGRID) [PMID 33961781]; ZC3HAV1 (BioGRID) [PMID 33961781]; ZCCHC3 (BioGRID) [PMID 33961781]; ZCRB1 (BioGRID) [PMID 33961781]; ZFR (BioGRID) [PMID 33961781]; ZNF184 (BioGRID) [PMID 33961781]; ZNF22 (BioGRID) [PMID 33961781]; ZNF273 (BioGRID) [PMID 33961781]; ZNF316 (BioGRID) [PMID 33961781]; ZNF326 (BioGRID) [PMID 33961781]; ZNF346 (BioGRID) [PMID 33961781]; ZNF445 (BioGRID) [PMID 33961781]; ZNF574 (BioGRID) [PMID 33961781]; ZNF629 (BioGRID) [PMID 33961781]; ZNF668 (BioGRID) [PMID 33961781]; ZNF70 (BioGRID) [PMID 33961781]; ZNF770 (BioGRID) [PMID 33961781]; ZNF777 (BioGRID) [PMID 33961781].
PRR3 interacts with ZNF865 (BioGRID) [PMID 33961781]; ZSCAN25 (BioGRID) [PMID 33961781].